TG(20:1(11Z)/18:2(9Z,12Z)/22:4(7Z,10Z,13Z,16Z))
Homo sapiens, Harmonizome dataset HMDB Metabolites of Enzymes

Link: http://www.hmdb.ca/metabolites/HMDB50595
Set type: metabolite
Association: protein-metabolite associations by manual literature curation
Measurement: association by literature curation

Genes (34):
- LIPE (lipase E, hormone sensitive type)
- LIPF (lipase F, gastric type)
- APOA5 (apolipoprotein A5)
- MOGAT2 (monoacylglycerol O-acyltransferase 2)
- PNPLA4 (patatin like domain 4, phospholipase and triacylglycerol lipase)
- MGLL (monoglyceride lipase)
- LIPC (lipase C, hepatic type)
- APOB (apolipoprotein B)
- CPT1B (carnitine palmitoyltransferase 1B)
- APOC3 (apolipoprotein C3)
- LIPA (lipase A, lysosomal acid type)
- MTTP (microsomal triglyceride transfer protein)
- PLB1 (phospholipase B1)
- CES1 (carboxylesterase 1)
- CPT2 (carnitine palmitoyltransferase 2)
- CEL (carboxyl ester lipase)
- PNLIPRP1 (pancreatic lipase related protein 1)
- PNLIP (pancreatic lipase)
- PNPLA3 (patatin like domain 3, 1-acylglycerol-3-phosphate O-acyltransferase)
- P4HB (prolyl 4-hydroxylase subunit beta)
- CETP (cholesteryl ester transfer protein)
- LIPG (lipase G, endothelial type)
- APOE (apolipoprotein E)
- PNLIPRP2 (pancreatic lipase related protein 2 (gene/pseudogene))
- MOGAT3 (monoacylglycerol O-acyltransferase 3)
- LPL (lipoprotein lipase)
- CPT1A (carnitine palmitoyltransferase 1A)
- CD36 (CD36 molecule (CD36 blood group))
- APOA1 (apolipoprotein A1)
- SLC27A1 (solute carrier family 27 member 1)
- MOGAT1 (monoacylglycerol O-acyltransferase 1)
- APOA4 (apolipoprotein A4)
- DGAT2 (diacylglycerol O-acyltransferase 2)
- DGAT1 (diacylglycerol O-acyltransferase 1)
